Organism: Mus musculus
Source: MSigDB 2026.2.Mm, Mammalian Phenotype Ontology

Members (18):
Ptgs1, Mpig6b, Trappc2, Gpsm1, Clec4a4, Nmral1, Cdh26, Chrm3, Chrm2, Taar6, Elfn2, Chrm1, Myh11, Thpo, Aqp5, Dusp13b, Pfn4, Adam26a

Gene list: MP_ABNORMAL_BRONCHOCONSTRICTIVE_RESPONSE
anomaly in the expected bronchoconstrictive response to provocation challenge with lipopolysaccharide, bradykinin, histamine or other antigen/allergen or agent, often measured by plethysmography
Exact source: MP:0012123
